Organism: Danio rerio
Source: ZFIN single-gene phenotypes, by affected structure or process
Aspect: biological process

Genes whose perturbation gives this phenotype (1):
- fpr1 (formyl peptide receptor 1): (disrupted) WT + MO1-fpr1 ZDB-PUB-120928-15

Phenotype: neutrophil activation involved in immune response
The change in morphology and behavior of a neutrophil resulting from exposure to a cytokine, chemokine, cellular ligand, or soluble factor, leading to the initiation or perpetuation of an immune response.
Identifier: GO:0002283
Parent terms: is a myeloid cell activation involved in immune response; is a neutrophil activation
